GO term: D-aspartate oxidase activity
Species: Sus scrofa
Database: Gene Ontology annotations
Description: Catalysis of the reaction: D-aspartate + H2O + O2 = H2O2 + NH4+ + oxaloacetate.
Identifier: GO:0008445
Parent terms: is a D-amino-acid oxidase activity
Aspect: molecular function
Evidence codes: IBA biological aspect of ancestor; IDA direct assay; IEA electronic annotation; ISS sequence or structural similarity

Genes annotated directly (1):
- DDO (D-aspartate oxidase): enables, IDA PMID:16751595; IDA PMID:17234685; IEA; ISS; 1 more
